# positive regulation of toll-like receptor signaling pathway

Organism: Bos taurus
Source: Gene Ontology annotations
Aspect: biological process
Evidence codes: IEA electronic annotation

Any process that activates or increases the frequency, rate, or extent of toll-like receptor signaling pathway.

Genes annotated directly (1):
- HSP90B1 (heat shock protein 90 beta family member 1): involved in, IEA

Further genes annotated to more specific terms (1):
CCDC134

Identifier: GO:0034123
Synonyms: positive regulation of TLR signaling pathway; positive regulation of toll-like receptor signalling pathway
Parent terms: is a regulation of toll-like receptor signaling pathway; is a positive regulation of pattern recognition receptor signaling pathway
Regulates: positively regulates toll-like receptor signaling pathway
Child terms with annotated genes: positive regulation of MyD88-dependent toll-like receptor signaling pathway (1)
